Organism: Homo sapiens
Source: Enrichr library BioPlanet 2019
Set type: genes taking part in a curated pathway
Resource: https://tripod.nih.gov/bioplanet/

Genes (14):
EGF EGFR HRAS MAP2K1 MAP2K4 MAP3K1 MAPK14 NCOR2 RAC1 RARA RXRA THRA THRB ZBTB16

Set: MAP kinase inactivation of SMRT corepressor
